Organism: Mus musculus
Source: Mouse Genome Informatics, Mammalian Phenotype annotations of single-gene genotypes

Genes whose perturbation gives this phenotype (3):
- Gli3 (GLI-Kruppel family member GLI3): Gli3<Xt-J>/Gli3<Xt-J> PMID:9268579
- Col4a2 (collagen, type IV, alpha 2): Col4a2<em1(IMPC)Wtsi>/Col4a2<em1(IMPC)Wtsi>
- Morc2a (microrchidia 2A): Morc2a<em1(IMPC)Wtsi>/Morc2a<em1(IMPC)Wtsi>

Further genes annotated to more specific terms (31):
Acvr2b, Anks6, Atmin, b2b1146Clo, b2b2736Clo, b2b2821Clo, b2b997Clo, Cfc1, Ciroz, Cited2, Dnah11, Foxh1, Foxj1, Gdf1, gpg2, Invs, lrm1, lrm2, Megf8, Mmp21, Mosmo, Nat8f5, Nek8, Nodal, Pierce1,
Pitx2, Pkd1l1, Pkd2, Psme4, Zic2, Zic3

Phenotype: abnormal left lung morphology
any structural anomaly of the organ of respiration located on the left side of the body
Identifier: MP:0009569
Parent terms: is a abnormal lung morphology
Child terms with annotated genes: right pulmonary isomerism (31)
